# positive regulation of catecholamine secretion

Organism: Homo sapiens
Source: Harmonizome dataset GO Biological Process Annotations 2023
Set type: biological process
Association: gene-biological process associations from curated gene annotations
Measurement: association by literature curation

Any process that activates or increases the frequency, rate or extent of the regulated release of a catecholamine. (Gene Ontology, GO_0033605)

Genes (7):
- CARTPT (CART prepropeptide)
- CHRNB2 (cholinergic receptor nicotinic beta 2 subunit)
- GDNF (glial cell derived neurotrophic factor)
- GRK2 (G protein-coupled receptor kinase 2)
- KCNB1 (potassium voltage-gated channel subfamily B member 1)
- STX1A (syntaxin 1A)
- VIP (vasoactive intestinal peptide)

Link: http://amigo.geneontology.org/amigo/term/GO_0033605
